daf-12 (Nuclear hormone receptor HR3;Nuclear hormone receptor family member daf-12)
Caenorhabditis elegans, TFLink, small- and large-scale evidence

Targets (30):
cyc-2.1, dnj-9, kin-14, fbxb-85, mig-5, fbxb-58, idhg-1, myo-2, lit-1, rpl-35, mlcd-1, sec-61.G, rpl-15, egg-5, ceh-22, cct-1, tag-340, tasp-1, nhl-2, din-1, rps-12, nspc-17, ska-3, cept-2, cdc-48.1,
rpl-3, ntl-11, rpl-18A, ins-39, hex-3
